BX-795
Homo sapiens, DGIdb

Targets (9):
- CDK2 (cyclin dependent kinase 2): inhibitor; GuideToPharmacology
- GSK3B (glycogen synthase kinase 3 beta): inhibitor; GuideToPharmacology
- CHEK1 (checkpoint kinase 1): inhibitor; GuideToPharmacology
- IKBKE (inhibitor of nuclear factor kappa B kinase subunit epsilon): inhibitor; GuideToPharmacology
- TBK1 (TANK binding kinase 1): inhibitor; GuideToPharmacology
- YES1 (YES proto-oncogene 1, Src family tyrosine kinase): DTC
- KDR (kinase insert domain receptor): inhibitor; GuideToPharmacology
- PDPK1 (3-phosphoinositide dependent protein kinase 1): inhibitor; GuideToPharmacology
- AURKB (aurora kinase B): inhibitor; GuideToPharmacology
